Phenotype: abnormal dense body present in nucleus during G0
Species: Schizosaccharomyces pombe
Database: PomBase single-locus phenotype annotations
Description: A physical cellular phenotype observed in G0 phase in which the nucleus contains one or more structures of great electron density that are not found in wild type cells.
Identifier: FYPO:0003874
Synonyms: abnormal dense body present in nucleus during cell quiescence; abnormal dense body present in nucleus during quiescence
Parent terms: is a abnormal nucleus

Genes whose perturbation gives this phenotype (1):
- rpn12 (proteasome regulatory particle lid subunit RPN12): mts3-1 (unknown, Not assayed or wild type, microscopy) PMID:20133687
